Disease: Centronuclear myopathy
Species: Homo sapiens
Database: DisGeNET, all sources
UMLS: C0175709
Class: Disease or Syndrome

Score 0.3 or more (13):
DNM2 MTM1 MTMR14 CCDC78 BIN1 RYR1 ACTA1 MYH7 STIM1 TPM2 TPM3 SELENON ORAI1

Score 0.1 to 0.3 (3):
- KLHL31 (kelch like family member 31)
- TTN (titin)
- TTN-AS1 (TTN antisense RNA 1)

Score below 0.1, mostly text-mined (24):
- AMPH (amphiphysin)
- MTMR2 (myotubularin related protein 2)
- SPEG (striated muscle enriched protein kinase)
- DES (desmin)
- ACTB (actin beta)
- PLEK (pleckstrin)
- ACHE (acetylcholinesterase (Yt blood group))
- CALM1 (calmodulin 1)
- CALM2 (calmodulin 2)
- CALM3 (calmodulin 3)
- KRIT1 (KRIT1 ankyrin repeat containing)
- CCNT2 (cyclin T2)
- CHAT (choline O-acetyltransferase)
- DMPK (DM1 protein kinase)
- MIP (major intrinsic protein of lens fiber)
- SLC2A4 (solute carrier family 2 member 4)
- VIM (vimentin)
- CNBP (CCHC-type zinc finger nucleic acid binding protein)
- WASL (WASP like actin nucleation promoting factor)
- HACD1 (3-hydroxyacyl-CoA dehydratase 1)
- ECEL1 (endothelin converting enzyme like 1)
- GMPPB (GDP-mannose pyrophosphorylase B)
- MTMR12 (myotubularin related protein 12)
- CAMKMT (calmodulin-lysine N-methyltransferase)
